Gene set: dendritic spine
Species: Homo sapiens
Database: Harmonizome dataset COMPARTMENTS Text-mining Protein Localization Evidence Scores
Description: Protrusion from a dendrite. Spines are specialised subcellular compartments involved in the synaptic transmission. They are linked to the dendritic shaft by a restriction. Because of their bulb shape, they function as a biochemical and an electrical compartment. Spine remodeling is though to be involved in synaptic plasticity. (Gene Ontology, GO_0043197)
Set type: cellular component
Association: protein-cellular component associations from automated text-mining of biomedical literature
Measurement: association by text-mining

Genes (505):
GRIN2B, GRIA1, GRIN2A, SHANK3, PPP1R9B, DBN1, BDNF, HOMER1, DLG3, DLG1, PSD, DLG4, SHANK1, TJP1, FMR1, SHANK2, CAMK2G, GUK1, SYP, GRM5, GRIA2, MARCHF7, DLGAP1, GRM1, CALM3,
CALM2, CALM1, GPHN, GRIP1, LRRC7, ARC, SYNPO, NRGN, GRIA4, PVALB, RAC1, HOMER2, RAC3, PICK1, SYN1, NLGN1, CALB1, TH, OPHN1, GRIA3, GAD2, RELN, DLGAP2, MAGI2, BAIAP2,
GRIN2C, LRPAP1, SRC, EPHB3, ITPKA, SLC17A7, RAP1GAP, CAMK2A, CREB1, EPHA4, NLGN2, EPHB2, STRN, CDK5, PISD, NEXN, CNKSR2, FYN, CABP1, MAP2, MEA1, CRIPT, KALRN, AKT1, CTNND2,
CTTN, STRN4, GAD1, ACTN2, MECP2, ICAM5, CDC42, APP, BSN, GRIK1, ARHGAP32, RBM10, GRID2, PAK3, ERBB4, SLC17A6, ARHGEF6, DISC1, CTTNBP2, PALM, CASK, TIAM1, CHAT, NRG1, CHRNA4,
SLC1A6, CNR1, CDH2, ANKS1B, GIT1, NLGN3, NDUFB11, IQSEC2, CALB2, DNM3, MYO5A, SLC16A7, OPRM1, MPDZ, NHERF1, KCNA4, NTNG1, RAPGEF2, SST, NCKIPSD, GAP43, MAPT, TAC1, NGEF, EMX1,
TRAPPC4, GDA, CRHR1, BAIAP2L1, CRH, SLC1A2, GRID2IP, GRIN2D, DRD2, SRCIN1, SDCBP2, SYNGAP1, ESR1, NETO1, NGFR, H2BC11, BEGAIN, IL1RAPL1, LRFN5, PPP1R9A, DLGAP3, SHARPIN, NRP2, ZC4H2, PRR7,
ZDHHC8, DCX, PDZK1, PDLIM5, ARHGEF9, RGS7BP, PRICKLE2, PPP1R1B, PLK2, ARF6, PALMD, DNM2, ADGRL3, LIN7A, RTN4R, CAMK2N2, ASIC1, CA1, GRIN3A, CBLN1, NTNG2, SDC2, ITPR1, PALM2AKAP2, PALM3,
EPS8, INA, NGF, SLC1A3, ITPR3, CYFIP1, PSEN1, NLGN4X, SLC32A1, SEMA3F, GNG7, DAGLA, RTN4, GRIK2, ANK1, HOMER3, CDC42BPG, RASGRF2, EFNA3, MAP1A, KCNJ9, CDH7, SLITRK5, CPEB3, APBA1,
AKAP5, GJD2, ARHGEF7, ARHGAP35, CDH19, GRM2, CDKL5, TANC2, FOS, PPP2R2D, DMD, PLEKHA1, SLC12A5, NRXN1, PAK1, ADGRB1, ISL1, ARHGAP39, PIK3AP1, EIF4G2, CTBP2, PACSIN1, MOB4, SRGAP3, ARHGAP44,
AFDN, GNB5, DTNBP1, SRGAP2, DGKB, MTOR, CRIPAK, TARP, TPH1, PLEKHA2, UBE3A, KCNC1, MIR190A, ARHGAP18, STARD13, SCRIB, RNASE13, CA13, PTPN11, SDCBP, GRIN1, FXR2, HTR7, CPEB1, LRRTM1,
NSF, ESR2, NTRK2, RBFOX3, KCNN2, KCNG1, NCAM1, NRCAM, PTCHD1, MYEF2, PTPRD, RAP1GAP2, PLPP6, LRRC4C, SSTR4, LRRC4, FBXO33, DYNLL2, LZTS2, PTPN12, PENK, MARCKS, HTT, SEZ6, CADM1,
PPP1CB, AKAP1, ZDHHC2, DLG2, PLEK, GABRA1, TLL1, PDYN, MIR212, ADGRL2, NCR3, VASP, PPM1E, CAMKK2, GABBR1, SRR, PCDH11Y, WAS, HCN2, NTN1, PTPN13, ABI2, PIP4K2B, MAP4, MMP9,
PDE10A, SEMA3A, CELSR3, SEPTIN7, PNMT, PCDH11X, GOPC, ADD1, NETO2, PFN2, SNTA1, CUX2, ADAT3, CTTNBP2NL, SLC18A3, BTBD3, YWHAQ, CASP3, NPY, ABI3, NR3C1, PFN1, PTPA, ACTBL2, ITGA8,
ZMYND19, LRFN4, RTN4RL2, GRM3, APPL2, PSD2, NHERF4, PTK2B, CALY, VEZT, EFNB1, PLXNA3, HCN1, GRM4, NRN1, PATJ, HTR1A, ARHGEF25, KIRREL2, LIMK1, CKAP4, OPN1MW, KCNJ4, CCK, GSK3B,
APOE, EPB41L1, ERC1, EZR, UBA6, SERF1B, SERF1A, ARHGAP33, APLP1, NTF3, TAX1BP3, NHERF2, ASIC3, MPP3, DBX1, PPP1CA, IQSEC3, SEPTIN6, MAPK8IP2, PKN1, TBKBP1, ITPKB, ADAM10, KLHL17, NTS,
OPN1LW, DLGAP4, LRFN1, CORT, DICER1, PHF1, KARS1, VANGL2, KIDINS220, AMPH, HUNK, LRP8, TRIM11, SLC1A7, MORN4, HTR1F, EPB41, GABRB2, NPS, SEPTIN5, UTRN, LYPLA1, TMEM245, MAPK8IP3, INPP4A,
SHISA9, PFN4, PPFIA1, ACHE, GFAP, AIF1, GIT2, ACD, NEUROD4, HPCA, IL16, DRD1, RAPGEF6, ZNF804A, CYP4F22, TBL1X, MPHOSPH9, DGKZ, PPP1CC, LRFN3, PREX2, ATXN1, CPEB2, PPM1F, PTPN3,
SDF4, TTYH1, GPR88, ADAM22, MGAM, SCX, CHRM1, LRFN2, NECTIN1, EFNB3, INSR, APC, DTNB, FUS, CARTPT, ADRA2A, KIF26B, NF1, NDEL1, RAB8A, AP4M1, KCNJ2, TOR1A, SEMA4F, MAP1B,
NXN, RASGRF1, GHRL, LATS1, MAPK3, PTPRZ1, H1-1, CACNG2, THY1, HDAC9, KCNJ3, CDC42EP3, UNC13A, PPP2R2A, ACTN1, ARRB1, CA4, PTEN, ABL2, ADD3, TRIM3, PBK, NPTN, MARK2, CCDC88C,
PALS1, ARHGEF4, NRXN3, SPTBN2, GNRH1, VAMP2, SORCS3, SLC16A4, WASL, ARHGAP1, MAPK1IP1L, CRMP1, GLUD2, DBH, DYNLRB1, PLAT, TANC1, SLC9A5, CNIH2, EPHB1, HTRA2, IGF1, GHSR, NACC1, ADGRL1,
RAPGEF4, CDC42EP4, PARD6A, CSN1S1, CA3
